hsa-miR-34a-5p (part 1 of 6)
Homo sapiens, DIANA-TarBase v9

Genes raised by the microRNA, by pSILAC (2):
- STAG3L3 (STAG3 cohesin complex component like 3 (pseudogene))
- FAM3C (FAM3 metabolism regulating signaling molecule C)

Targets supported by Biotin-Microarrays (197):
KEL, NT5M, HUS1B, ZBTB3, VEGFD, IFI27L1, TMED6, LRRC46, FASTK, ENTPD3-AS1, REM2, L3HYPDH, CT45A2, PPDPFL, APOL4, ACRBP, UBE2E3, CXorf65, FXYD1, C22orf23, TMEM141, METTL27, C19orf84, FAM86B1, FUT3,
LIN37, TPTE, MB, PLGLB2, UTS2, RNASEH2C, TREX1, PLA2G10, KHK, ZNF707, RAB17, B9D1, SMKR1, PLEKHH2, F12, SFR1, RASA4, DHRS4-AS1, DNAAF4, FBXL2, SPATA31A7, LINC00667, FAM209B, TMEM37, SP140L,
HS1BP3, KCNQ1, MTARC2, CFAP161, JAK3, SNAI3, ICAM3, RNF39, TSACC, ZNF561-AS1, SLC5A2, OAZ3, LIAT1, RBP5, SLC25A51, KIF12, SEPTIN1, RFX2, HMGCL, SSX5, SWI5, SUSD2, ZNF674-AS1, FAM86C1P, PARP16,
ALAS2, FCER1G, LINC01588, CCDC169, SSX2, CCDC74A, SPATA33, MCRIP2, CTAG2, ST20, ICMT-DT, HOXB8, BSCL2, CFAP157, MBLAC1, LIME1, AK9, TMPRSS4, TNFRSF10A-DT, ZSCAN5A, IL40, RILP, SSX3, AC093525.6, NMRAL1,
CENPS, SCLT1, ARF5, GRAP2, ZDHHC19, C17orf100, PUS10, S100A3, REX1BD, AMHR2, CNTNAP3B, GASK1A, IL9R, ZNF81, SMTNL2, FOXH1, TAF12, HJV, SYNGR4, TPT1-AS1, PVT1, NPIPB4, PIGL, NAT16, MRPL34,
NR2F1-AS1, LINC00964, FGFBP1, CBLC, CRAT, IFT122, USH1C, CT45A1, RHBG, DLGAP1-AS1, RFNG, TDH-AS1, ZNF503-AS1, SSX1, PTGER2, ZNF524, CIDEC, CXCL11, SNCA, HOXC9, RBM45, CYSRT1, CITED1, PDZK1IP1, LEKR1,
HOXC4, LYSMD2, CKMT2-AS1, METTL26, C1QTNF6, DHDH, KLK1, FCSK, USP3-AS1, PKLR, HCST, RNF183, FBXO27, KCNE2, CHRNB4, ENPP3, NLRP11, TCTN1, KRT32, MORN4, FAM178B, IL22RA1, GSTM1, TINF2, EXOC3-AS1,
ATP5IF1, PAX8, TEKT4P2, IL1RN, PABPC1L, PRODH2, C1RL, ZNF467, FAM24B, ARL17A, KRTAP2-3, ETFRF1, MIR9-1HG, LRMDA, CCDC116, GSTT2B, GPR143, CCDC167, MRPL2, ZNF775, HRG, C10orf88

Targets supported by Biotin-Microarrays, Biotin-qPCR (1):
ACSM3

Targets supported by Biotin-Microarrays, Biotin-qPCR, HITS-CLIP, Luciferase Reporter Assay (1):
PCYOX1L

Targets supported by Biotin-Microarrays, Biotin-qPCR, HITS-CLIP, Luciferase Reporter Assay, Microarrays, Other, PAR-CLIP, RNA-Seq, Western Blot, qPCR (1):
CDK6

Targets supported by Biotin-Microarrays, Biotin-qPCR, HITS-CLIP, Luciferase Reporter Assay, Microarrays, PAR-CLIP, RNA-Seq, Western Blot, pSILAC, qCLASH, qPCR (1):
- AXL (AXL receptor tyrosine kinase)

Targets supported by Biotin-Microarrays, Biotin-qPCR, HITS-CLIP, Luciferase Reporter Assay, Microarrays, PAR-CLIP, RNA-Seq, Western Blot, qPCR (5):
- ARAF (A-Raf proto-oncogene, serine/threonine kinase)
- CDK4 (cyclin dependent kinase 4)
- FOXP1 (forkhead box P1)
- MAP2K1 (mitogen-activated protein kinase kinase 1)
- MET (MET proto-oncogene, receptor tyrosine kinase)

Targets supported by Biotin-Microarrays, Biotin-qPCR, HITS-CLIP, Luciferase Reporter Assay, Microarrays, PAR-CLIP, RNA-Seq, qPCR (1):
- PSMD5 (proteasome 26S subunit, non-ATPase 5)

Targets supported by Biotin-Microarrays, Biotin-qPCR, HITS-CLIP, Luciferase Reporter Assay, Microarrays, PAR-CLIP, Western Blot, pSILAC, qPCR (1):
- MCM5 (minichromosome maintenance complex component 5)

Targets supported by Biotin-Microarrays, Biotin-qPCR, HITS-CLIP, Luciferase Reporter Assay, Microarrays, PAR-CLIP, Western Blot, qPCR (1):
E2F3

Targets supported by Biotin-Microarrays, Biotin-qPCR, HITS-CLIP, Luciferase Reporter Assay, Microarrays, PAR-CLIP, qCLASH (1):
- MYB (MYB proto-oncogene, transcription factor)

Targets supported by Biotin-Microarrays, Biotin-qPCR, HITS-CLIP, Luciferase Reporter Assay, Microarrays, qPCR (1):
- RBBP4 (RB binding protein 4, chromatin remodeling factor)

Targets supported by Biotin-Microarrays, Biotin-qPCR, HITS-CLIP, Luciferase Reporter Assay, PAR-CLIP, RNA-Seq, qPCR (1):
- CCND3 (cyclin D3)

Targets supported by Biotin-Microarrays, Biotin-qPCR, HITS-CLIP, Luciferase Reporter Assay, PAR-CLIP, Western Blot (1):
SMAD4

Targets supported by Biotin-Microarrays, Biotin-qPCR, HITS-CLIP, Luciferase Reporter Assay, PAR-CLIP, qPCR (2):
PDRG1 MAD2L2

Targets supported by Biotin-Microarrays, Biotin-qPCR, HITS-CLIP, Luciferase Reporter Assay, qPCR (1):
- AGBL5 (AGBL carboxypeptidase 5)

Targets supported by Biotin-Microarrays, Biotin-qPCR, HITS-CLIP, Microarrays, PAR-CLIP (1):
E2F2

Targets supported by Biotin-Microarrays, Biotin-qPCR, HITS-CLIP, Western Blot, qPCR (1):
MYT1

Targets supported by Biotin-Microarrays, Biotin-qPCR, Luciferase Reporter Assay, Microarrays, PAR-CLIP, Western Blot, qPCR (1):
PLK1

Targets supported by Biotin-Microarrays, Biotin-qPCR, Luciferase Reporter Assay, Microarrays, PAR-CLIP, qPCR (1):
- CCNG2 (cyclin G2)

Targets supported by Biotin-Microarrays, Chimeric fragments, HITS-CLIP, Microarrays, PAR-CLIP (1):
VAMP2

Targets supported by Biotin-Microarrays, Chimeric fragments, HITS-CLIP, Microarrays, PAR-CLIP, RNA-Seq (1):
ADO

Targets supported by Biotin-Microarrays, Chimeric fragments, HITS-CLIP, PAR-CLIP (2):
- CDON (cell adhesion associated, oncogene regulated)
- USP36 (ubiquitin specific peptidase 36)

Targets supported by Biotin-Microarrays, Chimeric fragments, HITS-CLIP, PAR-CLIP, RNA-Seq (1):
RGMB

Targets supported by Biotin-Microarrays, HITS-CLIP (329):
SLC26A6, NAA80, ADAT2, ZNF521, CIBAR1, NAPG, P3H3, CYBB, RDH5, F8, RHOU, LAMC3, LYPD6, VPS37D, DNAJC21, DLG4, WBP1, ASPHD2, ARHGAP33, PIP5K1B, BTD, DLC1, REEP6, THEM4, CDKN1C,
SRR, PALM3, EME1, GPC3, EMILIN2, CNTNAP3, SLN, MYPOP, DOLPP1, ARHGAP24, LDHD, C1orf56, PPA2, EPN2, PTP4A3, GPATCH4, SMIM1, ARHGEF9, HDAC8, PRKCQ, NUFIP1, SLC27A2, H4C12, PTP4A1, SH3BGRL,
MCRIP1, TIAM2, ARL15, MTHFSD, RNGTT, MPP3, ZNF501, DNM1, MEAK7, LYPD8, COG5, TRAPPC13, CACNA1A, FBXL12, TMC8, MAPK8, GCFC2, BMP1, TYW5, PAFAH1B3, BLOC1S1, ARV1, EIF5A2, SERGEF, BMP7,
CBR3, CRIPT, LRRC28, LIN9, NXPE3, CD22, TBC1D10A, ZNF133, AZIN2, CASP6, NEU1, ST6GALNAC1, ICA1, KLF12, SPARC, RHEBL1, CACNB1, NXPH4, BCAN, DBF4B, NRBP2, FEZ1, RNFT1, FBXO6, CAMK1,
KANK3, CFAP418, CDKN2A, ROGDI, PSMD9, ATP6V1B2, DPP3, CDPF1, KDM4C, CORO6, PPP1R3E, COA1, TMEM143, SCAI, DDAH2, CXorf38, SUSD3, BBS1, DAGLB, THAP9, APLNR, SLC45A3, KCND3, ALG1, ITSN1,
RHPN1, RAPGEFL1, CAPN12, C5orf63, AIP, MAG, SHLD2, VPS54, CRISPLD2, RBPMS, COMMD9, CC2D1A, NTNG2, ARTN, PRADC1, DYNC1I2, GPRASP3, SLC25A15, SFXN3, ZNF575, PRKCB, TYRO3, NOL3, TMEM116, MBLAC2,
ACER3, FYB1, PPIP5K1, COMTD1, MAPK8IP1, GTF2H1, PRR3, ATP2C2, KXD1, MSX2, PGR, AP5Z1, SEMA3G, FGF9, FXN, RAB43, EEF2KMT, DENND10, GCOM1, PTEN, KLHDC8B, MPZL2, AXIN2, XRCC1, BIN1,
SLC25A20, TRAPPC1, ATG7, CEP83, INPP5F, ARSG, SDR39U1, BAD, SIAE, STXBP6, CIRBP, RIN1, SLC2A11, CAND2, PDS5B, CEP290, CDK20, ASAP3, DMPK, KCNE3, FSAF1, C16orf46, SNAPC1, VSNL1, GGT1,
CHCHD10, YPEL3, AIMP2, FES, TRMT10B, KRT222, NSL1, EIF4E3, DGLUCY, DIAPH2, POU6F1, EMILIN3, CHMP2A, SFXN5, NFKBID, GHDC, SNED1, SLC7A8, GPR19, ATP7A, MAOA, FAM81A, CNRIP1, MECR, QRSL1,
TIGD7, TMEM59L, TMLHE, TFCP2, METTL23, ZNF337, CREB3, SIRT2, NICN1, MIA3, PRSS1, YY1AP1, SCPEP1, ZNF222, TNFRSF25, TRIT1, CORIN, ZNF708, PSME1, GDF11, MED31, ENKD1, ODR4, PKIA, IQSEC2,
DAAM1, CNFN, SIRT6, SLC35B3, SIX3, FAM124A, ATXN7, SEC14L2, CLEC11A, SEL1L3, CWF19L1, SLC2A12, PCLO, ACOX3, TMED1, TMEM106C, ABHD14A, KDELR3, FKBP3, B3GNT4, MPC1, RSRP1, SWT1, ORMDL3, DECR2,
PTPRN2, PRELID1, PPM1M, OSGEPL1, ABHD16A, DNAJC15, ELMOD1, MUC1, RBPMS2, RSPH3, TFEB, PRORP, SLC29A4, SPRYD4, PLD2, ANO10, SELENOM, MCTS1, PORCN, HEATR3, STYXL1, SLC13A3, ARFGAP3, MXRA7, GK5,
FAR2, LY6G5C, ACSF2, SYN2, NUDT12, NCAM2, FAM32A, ABCB9, MAST4, DTNB, RUFY1, AMZ2, LRRC23, DPYSL4, NAAA, RPGRIP1L, WWOX, BBS4, SPIRE2, SLC66A3, IRAK4, DCAF4, DRC4, NECAP2, PTK6,
DMRT1, KLHL17, CFAP298, FNDC4

Targets supported by Biotin-Microarrays, HITS-CLIP, Luciferase Reporter Assay, Microarrays, PAR-CLIP (1):
CCNE2

Targets supported by Biotin-Microarrays, HITS-CLIP, Luciferase Reporter Assay, Microarrays, PAR-CLIP, RNA-Seq, Western Blot, qPCR (1):
- SNAI1 (snail family transcriptional repressor 1)

Targets supported by Biotin-Microarrays, HITS-CLIP, Luciferase Reporter Assay, Microarrays, PAR-CLIP, RNA-Seq, pSILAC (3):
HDAC1, ACSL4, MTA2

Targets supported by Biotin-Microarrays, HITS-CLIP, Luciferase Reporter Assay, Microarrays, PAR-CLIP, Western Blot, qPCR (1):
- SIRT1 (sirtuin 1)

Targets supported by Biotin-Microarrays, HITS-CLIP, Luciferase Reporter Assay, Microarrays, PAR-CLIP, pSILAC (1):
LEF1

Targets supported by Biotin-Microarrays, HITS-CLIP, Luciferase Reporter Assay, Microarrays, Western Blot (1):
HNF4A

Targets supported by Biotin-Microarrays, HITS-CLIP, Luciferase Reporter Assay, PAR-CLIP, Western Blot (1):
DLL1

Targets supported by Biotin-Microarrays, HITS-CLIP, Luciferase Reporter Assay, PAR-CLIP, Western Blot, qPCR (1):
NOTCH1

Targets supported by Biotin-Microarrays, HITS-CLIP, Luciferase Reporter Assay, PAR-CLIP, pSILAC (1):
- YY1 (YY1 transcription factor)

Targets supported by Biotin-Microarrays, HITS-CLIP, Microarrays (60):
- ACSS2 (acyl-CoA synthetase short chain family member 2)
- ARMCX3 (armadillo repeat containing X-linked 3)
- ASS1 (argininosuccinate synthase 1)
- B3GALNT1 (beta-1,3-N-acetylgalactosaminyltransferase 1 (Globoside blood group))
- BBS2 (Bardet-Biedl syndrome 2)
- CALB2 (calbindin 2)
- CAPN3 (calpain 3)
- CCPG1 (cell cycle progression 1)
- CHST6 (carbohydrate sulfotransferase 6)
- CORO2B (coronin 2B)
- CPLX1 (complexin 1)
- CRYL1 (crystallin lambda 1)
- CYB5R2 (cytochrome b5 reductase 2)
- DDX11 (DEAD/H-box helicase 11)
- DNAJB9 (DnaJ heat shock protein family (Hsp40) member B9)
- DNER (delta/notch like EGF repeat containing)
- EHBP1 (EH domain binding protein 1)
- FAM111B (FAM111 trypsin like peptidase B)
- FAM204A (family with sequence similarity 204 member A)
- FKBP1B (FKBP prolyl isomerase 1B)
- FOXL2 (forkhead box L2)
- GPALPP1 (GPALPP motifs containing 1)
- HEBP1 (heme binding protein 1)
- HERPUD2 (HERPUD family member 2)
- HPSE (heparanase)
- IFI35 (interferon induced protein 35)
- LGALS8 (galectin 8)
- LHPP (phospholysine phosphohistidine inorganic pyrophosphate phosphatase)
- MIF4GD (MIF4G domain containing)
- MISO1 (mitochondrial inner membrane subdomain organizer 1)
- MPHOSPH9 (M-phase phosphoprotein 9)
- MTFR1L (mitochondrial fission regulator 1 like)
- MTO1 (mitochondrial tRNA translation optimization 1)
- NSG1 (neuronal vesicle trafficking associated 1)
- PCYOX1 (prenylcysteine oxidase 1)
- PDE5A (phosphodiesterase 5A)
- PIMREG (PICALM interacting mitotic regulator)
- PLEKHF1 (pleckstrin homology and FYVE domain containing 1)
- PRIMA1 (proline rich membrane anchor 1)
- PTPRR (protein tyrosine phosphatase receptor type R)
- REPS2 (RALBP1 associated Eps domain containing 2)
- RNF144A (ring finger protein 144A)
- RRAGD (Ras related GTP binding D)
- SGK3 (serum/glucocorticoid regulated kinase family member 3)
- SLC67A1 (solute carrier family 67 member 1)
- SOSTDC1 (sclerostin domain containing 1)
- SPRY2 (sprouty RTK signaling antagonist 2)
- SRRD (SRR1 domain containing)
- SSBP3 (single stranded DNA binding protein 3)
- STK17B (serine/threonine kinase 17b)
- STN1 (STN1 subunit of CST complex)
- TBC1D30 (TBC1 domain family member 30)
- TCEA2 (transcription elongation factor A2)
- TMEM140 (transmembrane protein 140)
- TPD52L1 (TPD52 like 1)
- TROAP (trophinin associated protein)
- TTLL1 (TTL family tubulin polyglutamylase complex subunit L1)
- WIPI1 (WD repeat domain, phosphoinositide interacting 1)
- XK (X-linked Kx blood group antigen, Kell and VPS13A binding protein)
- ZFPL1 (zinc finger protein like 1)

Targets supported by Biotin-Microarrays, HITS-CLIP, Microarrays, PAR-CLIP (232):
ARG2 RAD23B SCD5 INF2 ATPAF1 NCOA1 ANP32A SHISA4 LAMP3 HNRNPUL2 SP2 ELAPOR1 EIF4EBP1 PKMYT1 UHRF2 CCNI MTAP CCDC85C TIMP1 ZFAND3 MBNL1 CBFA2T3 THEM6 DNM1L SPINT1
MKNK2 VPS4A GET3 HDLBP CTSB LRP3 CRBN ASAP1 SMIM13 MYRF PXDC1 ING3 PPM1A PER2 UBALD2 MDM4 EFNA1 RABIF TMEM205 ELAVL1 FOXP2 BAZ2A EMSY DHX37 MESD
CHST12 SORBS1 CIB2 MYO19 COL12A1 AAGAB MED8 FGD6 SOBP ST6GAL1 ORAI3 NKTR ABCA3 WARS1 ZNF281 CGGBP1 PHACTR4 PAQR7 FANCA DTL FBXO46 LCN2 PHF6 PCGF2 EIF3G
ATN1 MARCHF6 KLHL23 ZNRF1 TFCP2L1 RNASEH1 GRHL1 LLPH ICAM1 YTHDC1 THBD SAC3D1 CXCL3 PPARG GRK6 C11orf68 MMP15 CERS5 ENO2 FAM76A TP53INP2 CTSH TOX2 DORIP1 NRGN
CRELD1 CNKSR3 USP25 HSD17B10 RLIG1 CTBS MXI1 LIPT1 EPHB6 GPC1 MCTP2 RXYLT1 WDR62 RABGAP1 LHX2 MOAP1 SMAD7 ZCCHC17 CREBRF SKA1 FOXP4 PLPP5 TFIP11 CIP2A CXCL8
CDC42EP1 LRP11 NCAPH SYT15 CNNM3 ARMC8 STX17 TP73 C1orf210 CHML EMP2 NLRC5 LZTS2 LONRF1 SLC3A2 EIF4EBP2 GPATCH2L TGFA POU2F1 CAMTA2 PRSS8 JADE2 ANXA5 TAB2 ASXL1
RAB12 AP1M1 DCAF10 PTPRH SAP30BP KCNK6 PRKAR2B DGKZ DHX40 TMEM243 PPP2R3A PAK4 MAPT PCIF1 CDC42SE2 SMARCC2 PURB IL6R C1orf198 FOXJ2 S100A16 TAF4B SLC25A36 ZBTB21 PSRC1
LDLRAD3 CREB3L2 SLC25A44 FARP1 VTI1B PMEPA1 EIF2AK1 TRPC4AP ARRDC4 CPSF6 UBE2I ARHGDIB IQGAP3 ERAL1 NFYC SENP1 ULBP2 HS2ST1 PCGF5 NAPEPLD SYT1 ACADVL IGDCC4 TFPI CCDC92
CASKIN2 RBM38 CHD1 AURKB SIRPA DEPDC1 SESN2 LITAF STRIP2 EDEM3 WIZ PIERCE2 FBXW4 HGS RTCA SLC2A4RG RNF44 STING1 TAF5 CIZ1 USP3 VPS37B LARGE2 UBE2K HACE1
ZHX2 CENPL CDKN3 ARGLU1 SEMA4F PSME3 PDE7A

Targets supported by Biotin-Microarrays, HITS-CLIP, Microarrays, PAR-CLIP, RNA-Seq (139):
- ABRAXAS2 (abraxas 2, BRISC complex subunit)
- AK4 (adenylate kinase 4)
- APH1A (aph-1A gamma-secretase subunit)
- ARHGAP1 (Rho GTPase activating protein 1)
- ATF7 (activating transcription factor 7)
- ATG9A (autophagy related 9A)
- ATP1B3 (ATPase Na+/K+ transporting subunit beta 3)
- ATP2B4 (ATPase plasma membrane Ca2+ transporting 4)
- BCAR3 (BCAR3 adaptor protein, NSP family member)
- BPNT2 (3'(2'), 5'-bisphosphate nucleotidase 2)
- CALCOCO2 (calcium binding and coiled-coil domain 2)
- CAP1 (cyclase associated actin cytoskeleton regulatory protein 1)
- CASP2 (caspase 2)
- CD151 (CD151 molecule (Raph blood group))
- CDC25A (cell division cycle 25A)
- CERS6 (ceramide synthase 6)
- CHRAC1 (chromatin accessibility complex subunit 1)
- CHST11 (carbohydrate sulfotransferase 11)
- CRYBG1 (crystallin beta-gamma domain containing 1)
- CTDSP1 (CTD small phosphatase 1)
- CTDSP2 (CTD small phosphatase 2)
- CYBRD1 (cytochrome b reductase 1)
- DGAT1 (diacylglycerol O-acyltransferase 1)
- DHRS13 (dehydrogenase/reductase 13)
- DIXDC1 (DIX domain containing 1)
- DMAC2 (distal membrane arm assembly component 2)
- DUSP7 (dual specificity phosphatase 7)
- E2F5 (E2F transcription factor 5)
- ELK3 (ETS transcription factor ELK3)
- ELL2 (elongation factor for RNA polymerase II 2)
- EPAS1 (endothelial PAS domain protein 1)
- FEM1A (fem-1 homolog A)
- FERMT2 (FERM domain containing kindlin 2)
- FGFR1 (fibroblast growth factor receptor 1)
- FGFRL1 (fibroblast growth factor receptor like 1)
- FLOT2 (flotillin 2)
- FNDC3B (fibronectin type III domain containing 3B)
- FOXN2 (forkhead box N2)
- FOXN3 (forkhead box N3)
- FSCN1 (fascin actin-bundling protein 1)
- GINS1 (GINS complex subunit 1)
- GLIS2 (GLIS family zinc finger 2)
- GMNN (geminin DNA replication inhibitor)
- GRN (granulin precursor)
- HGH1 (HGH1 cochaperone)
- HMGN4 (high mobility group nucleosomal binding domain 4)
- HMMR (hyaluronan mediated motility receptor)
- HPCAL1 (hippocalcin like 1)
- IFRD2 (interferon related developmental regulator 2)
- JPT1 (Jupiter microtubule associated homolog 1)
- KLF4 (KLF transcription factor 4)
- KLHDC3 (kelch domain containing 3)
- LMAN2L (lectin, mannose binding 2 like)
- LPCAT3 (lysophosphatidylcholine acyltransferase 3)
- LRRC8A (leucine rich repeat containing 8 VRAC subunit A)
- MAF1 (MAF1 negative regulator of RNA polymerase III)
- MAGT1 (magnesium transporter 1)
- MAPK1IP1L (mitogen-activated protein kinase 1 interacting protein 1 like)
- MARCHF8 (membrane associated ring-CH-type finger 8)
- MBD3 (methyl-CpG binding domain protein 3)
- METAP1 (methionyl aminopeptidase 1)
- MEX3C (mex-3 RNA binding family member C)
- MIEF1 (mitochondrial elongation factor 1)
- MRPL10 (mitochondrial ribosomal protein L10)
- MYADM (myeloid associated differentiation marker)
- MYBL2 (MYB proto-oncogene like 2)
- NAA60 (N-alpha-acetyltransferase 60, NatF catalytic subunit)
- NAGPA (N-acetylglucosamine-1-phosphodiester alpha-N-acetylglucosaminidase)
- NAV1 (neuron navigator 1)
- NDC1 (NDC1 transmembrane nucleoporin)
- NOTCH2 (notch receptor 2)
- NOTCH3 (notch receptor 3)
- NPNT (nephronectin)
- PABIR2 (PABIR family member 2)
- PCOLCE2 (procollagen C-endopeptidase enhancer 2)
- PEA15 (proliferation and apoptosis adaptor protein 15)
- PEF1 (penta-EF-hand domain containing 1)
- PEG10 (paternally expressed 10)
- PGAP4 (post-GPI attachment to proteins GalNAc transferase 4)
- PKP4 (plakophilin 4)
- PLAGL1 (PLAG1 like zinc finger 1)
- PLAUR (plasminogen activator, urokinase receptor)
- PLEKHA1 (pleckstrin homology domain containing A1)
- PLOD1 (procollagen-lysine,2-oxoglutarate 5-dioxygenase 1)
- PLPBP (pyridoxal phosphate binding protein)
- POM121 (POM121 transmembrane nucleoporin)
- PPP1R11 (protein phosphatase 1 regulatory inhibitor subunit 11)
- PPP6C (protein phosphatase 6 catalytic subunit)
- PREB (prolactin regulatory element binding)
- PRR11 (proline rich 11)
- PTP4A2 (protein tyrosine phosphatase 4A2)
- R3HDM1 (R3H domain containing 1)
- RAB21 (RAB21, member RAS oncogene family)
- RCAN1 (regulator of calcineurin 1)
- RDH11 (retinol dehydrogenase 11)
- REEP3 (receptor accessory protein 3)
- RNF182 (ring finger protein 182)
- RPAP1 (RNA polymerase II associated protein 1)
- RRAS (RAS related)
- RTL8C (retrotransposon Gag like 8C)
- SDAD1 (SDA1 domain containing 1)
- SEMA4B (semaphorin 4B)
- SGPP1 (sphingosine-1-phosphate phosphatase 1)
- SHKBP1 (SH3KBP1 binding protein 1)
- SLC27A4 (solute carrier family 27 member 4)
- SLC29A1 (solute carrier family 29 member 1 (Augustine blood group))
- SLC35A4 (solute carrier family 35 member A4)
- SLC44A2 (solute carrier family 44 member 2 (CTL2 blood group))
- SLC48A1 (solute carrier family 48 member 1)
- SNX15 (sorting nexin 15)
- SPTBN2 (spectrin beta, non-erythrocytic 2)
- SRM (spermidine synthase)
- SYNGR2 (synaptogyrin 2)
- TAGLN (transgelin)
- TANC2 (tetratricopeptide repeat, ankyrin repeat and coiled-coil containing 2)
- TBC1D13 (TBC1 domain family member 13)
- TESK1 (testis associated actin remodelling kinase 1)
- TGIF2 (TGFB induced factor homeobox 2)
- TK1 (thymidine kinase 1)
- TMEM201 (transmembrane protein 201)
- TMEM33 (transmembrane protein 33)
- TMUB1 (transmembrane and ubiquitin like domain containing 1)
- TNFAIP3 (TNF alpha induced protein 3)
- TNFRSF12A (TNF receptor superfamily member 12A)
- TRIB3 (tribbles pseudokinase 3)
- TRIM14 (tripartite motif containing 14)
- TSEN15 (tRNA splicing endonuclease subunit 15)
- TSKU (tsukushi, small leucine rich proteoglycan)
- TTC19 (tetratricopeptide repeat domain 19)
- TUFT1 (tuftelin 1)
- UBXN2B (UBX domain protein 2B)
- WWC3 (WWC family member 3)
- XBP1 (X-box binding protein 1)
- YKT6 (YKT6 vesicular SNARE protein)
- ZDHHC12 (zDHHC palmitoyltransferase 12)
- ZDHHC16 (zDHHC palmitoyltransferase 16)
- ZDHHC18 (zDHHC palmitoyltransferase 18)
- ZDHHC8 (zDHHC palmitoyltransferase 8)
- ZMYND11 (zinc finger MYND-type containing 11)

Targets supported by Biotin-Microarrays, HITS-CLIP, Microarrays, PAR-CLIP, RNA-Seq, pSILAC (10):
IMPDH1 CDC23 DDX10 CYB5B EFHD2 TMEM109 RRP1B LRRC40 MYO1C SURF4

Targets supported by Biotin-Microarrays, HITS-CLIP, Microarrays, PAR-CLIP, RNA-Seq, pSILAC, qCLASH (2):
- ERLIN1 (ER lipid raft associated 1)
- GORASP2 (golgi reassembly stacking protein 2)

Targets supported by Biotin-Microarrays, HITS-CLIP, Microarrays, PAR-CLIP, RNA-Seq, qCLASH (11):
- ARPP19 (cAMP regulated phosphoprotein 19)
- GNAI2 (G protein subunit alpha i2)
- LGR4 (leucine rich repeat containing G protein-coupled receptor 4)
- MPV17L2 (MPV17 mitochondrial inner membrane protein like 2)
- NUP210 (nucleoporin 210)
- PHF19 (PHD finger protein 19)
- RUSF1 (RUS family member 1)
- SH3GL1 (SH3 domain containing GRB2 like 1, endophilin A2)
- TBC1D2 (TBC1 domain family member 2)
- TMED8 (transmembrane p24 trafficking protein family member 8)
- TXNIP (thioredoxin interacting protein)

Targets supported by Biotin-Microarrays, HITS-CLIP, Microarrays, PAR-CLIP, pSILAC (4):
H4C3 HSPA1B NASP RAE1

Targets supported by Biotin-Microarrays, HITS-CLIP, Microarrays, PAR-CLIP, qCLASH (12):
STK4, MOV10, ZFP36, MAP1B, WIPI2, NUP214, MAP3K11, EPHA4, PIP4P2, PLEKHA5, MVD, FOSL1

Targets supported by Biotin-Microarrays, HITS-CLIP, Microarrays, RNA-Seq (8):
- ADK (adenosine kinase)
- FAM120AOS (family with sequence similarity 120 member A opposite strand)
- NOL10 (nucleolar protein 10)
- CTDSPL (CTD small phosphatase like)
- NAMPT (nicotinamide phosphoribosyltransferase)
- MGLL (monoglyceride lipase)
- GNAQ (G protein subunit alpha q)
- PAQR5 (progestin and adipoQ receptor family member 5)

Targets supported by Biotin-Microarrays, HITS-CLIP, Microarrays, pSILAC (1):
QDPR

Targets supported by Biotin-Microarrays, HITS-CLIP, PAR-CLIP (1072):
RASA2, SCAF4, LAMP1, NUP43, CUEDC1, MINDY4, TTC38, ZDHHC6, PTPN12, HIPK2, PRAF2, DERL1, VCP, ACAA2, TTC7B, RNF123, DMKN, BKGD, GSTK1, DTNA, SAMD4A, RANBP3, NR1D2, SMARCA1, CMIP,
FKBP1A, TUBGCP3, CXCL16, PDXK, ARHGAP26, BCL2L13, TPCN2, SEPTIN6, ZNF414, CREB1, TM9SF4, SH3RF2, UBR7, OCRL, ZNF16, ZNF706, TGFB3, FADS3, CDC37, AP1B1, DUSP8, TMEM179B, ZWILCH, MAPK1, PYGO2,
ULK1, XYLT1, SFXN2, NF2, SLC25A1, MLF2, TAF1C, STRN3, LRRC41, CCDC97, MAN2A2, DNM2, ZBTB25, CARMIL2, CCNK, EPM2AIP1, MARK1, PLEKHO2, RNF216, YAF2, TAF9B, SLC35F6, RNF24, SGPP2, LCORL,
ASH1L, TCIRG1, NPRL3, LMF1, MAP2K7, CBX5, NARF, ZBTB4, RHOC, INPP4A, PLEKHG5, AK6, VPS35, PPP1R12A, AGTRAP, TXNL4B, COPS7A, TSPAN1, ZNF641, ETFDH, C6orf136, VPS26B, KLHL28, EDEM2, TNFAIP1,
TMED4, POFUT3, TAF3, TBX18, GINM1, ADAM10, HMGCS1, ZC3H3, NHSL3, COL6A1, ARHGEF17, TRAF7, GABPB1, GAREM2, PARP6, PPDPF, CAVIN1, MIGA1, LSR, TCF7L1, MELK, SRC, MYCBP, TNFAIP2, GATAD2B,
HUWE1, PAX9, PARVA, PPP2R5C, CCDC82, DDA1, MLST8, MISP3, EDC3, PLCD3, HNRNPDL, MTMR2, DAXX, MED28, IGBP1, RPRD1A, RECK, PEDS1-UBE2V1, TMBIM1, DEF8, ANKRD13D, CLN6, TNRC6C, ERGIC2, NIPSNAP1,
TRPM7, CYB561A3, UCP2, GBF1, NFX1, EIF4E2, TRAK1, CABLES1, CDK16, DENND2B, LDAH, PRRT1, NYAP1, RTTN, HEATR5A, NCBP3, SLC30A3, PKN3, RHOG, LIMA1, MAGED1, B3GALNT2, IKZF5, AP1G2, DPAGT1,
ZNF573, MLXIP, IER5, C2CD5, ERCC4, FTSJ1, TBC1D25, PITPNC1, SCD, STK32C, NAGS, GRPEL2, WIPF1, UBE2W, NUP155, JOSD2, GTF3C2, SMARCA2, MYO5A, NLRX1, CHIC1, PLA2G6, CDH24, MGAT4B, AK3,
SMARCC1, SERINC2, SERPINB1, ZNF230, GDE1, NUCB1, FRMD4A, SLC38A7, SEMA4G, DISP2, LYST, NFATC1, LMNA, SEC31A, C2orf15, ALG13, PTPRU, PCSK7, SNX25, TP53INP1, SINHCAF, LMF2, ZNF581, ESAM, TRAM2,
SELENON, TMUB2, ASIC1, ZDHHC4, GAB1, LY6E, ZMYM3, UBR1, RASIP1, GLCE, MANEA, OGFRL1, PRMT3, STEAP3, PITHD1, PRKAR1A, PLXNB1, MIDEAS, HYAL3, MEF2D, CNIH1, RAB11FIP2, GRINA, COA7, MPI,
TRIM68, ORMDL2, ZNF35, HMG20B, MST1R, DPM2, SLC10A7, FBXL17, SFI1, SLC39A13, NDFIP1, EPS15L1, STAT3, MFF, RNF181, FBRS, CLPTM1, SLC25A46, CDC42SE1, NFRKB, CDYL, KMT2B, SAP130, VGLL4, ABHD2,
HSPA1A, INPP5K, BCAS4, CITED2, LOXL3, MCPH1, IKZF4, MAP3K14, ECM1, PLA2G12A, CEP41, EEIG1, WDR7, GOSR2, THOC6, IFNAR2, NFIX, SLX4, JMJD4, GATA3, TOM1, SLC9A1, PPME1, SEZ6L2, FITM2,
FCGBP, MMGT1, ADNP, PRKX, ZNF513, TRIM62, CEP68, IFT57, WNK2, PIGM, NFATC3, NBL1, NDUFB2, GDAP2, GPSM1, RABEPK, RAB36, C2CD2, FNDC3A, ST3GAL3, FAM76B, GPR158, ZNF592, ZSWIM1, IPO8,
DBN1, ELK1, ARHGEF3, SUCLG1, COBLL1, RAF1, DEDD, TBCK, C6orf89, EZH1, ACD, SAMD10, PIGB, ZSCAN9, FBH1, SIX2, LINS1, PPFIA1, ZNF213, IL17RC, DUSP16, SERPINH1, NR2F2, MAP1A, ZFP41,
ATE1, TRIP11, GLI4, ATOSB, RSF1, WDTC1, WDR4, ACAP3, SYNJ2, FAM3A, MIER1, UBE2J1, PACS2, AURKA, MARCHF3, SHARPIN, MNT, PBX1, RWDD2B, POMT2, CDK18, DIAPH1, BMAL2, SOCS4, SEC61A2,
STX5, SNAPC2, NHLRC2, GDPD5, KIAA0513, OSBPL7, CDS2, MAP4, DNAJB12, ACOX1, ZNF107, MICALL1, DNMT3A, ZNRF3, CELSR3, ZNF780A, TSLIG2, CFL2, SYPL1, HIF1AN, TPM4, PXK, KDSR, SOX6, KLHL18,
FERMT1, ANKRD28, PPP1R37, ECH1, HID1, GTF2I, PNISR, MBOAT7, FBXO32, LSM12, MARK3, SUFU, CABLES2, ADCY7, ELP5, PATL1, CSNK2A2, ARF3, MBD1, FASN, MOB4, NADK, PPP1R12C, MBD5, BCL7B,
GGA3, LNPEP, GPRC5C, PLOD3, DNAL1, NOS3, STK40, PLSCR3, SH3BP2, SLC8B1, TMEM161A, HPS1, IGSF9, ZBTB46, MYL9, GRHPR, TMEM131L, NUB1, THRA, KLC2, CSNK1G1, GDA, IKBKE, SEC22C, MICAL1,
ANXA3, NAP1L5, MRPS25, TRERF1, CRTC2, MAPK13, ZC3H14, RNF25, ITGB5, PHC2, DMWD, PRPF38B, MEN1, FAM222B, RALGDS, ASB1, SLC6A6, DUSP10, GGA2, PERP, CAPN5, SLC44A5, TRAPPC4, DCAF7, SNRPA,
DYNC1LI2, TIGD6, TLN1, ITSN2, ARRB1, TOB2, USP30, UBE2D3, LARP4, RAP1GDS1, ATP6V1D, TMT1B, MAP2K2, ATG14, ATF7IP, PEAR1, ST6GALNAC4, SCMH1, MAPKAP1, TEAD3, HNRNPL, ETHE1, AK1, NPHP3, MOB3A,
GPR3, CSE1L, TBL1XR1, C5orf22, ADCK2, NHERF1, TOR1A, TEAD2, RGCC, RTF2, AIF1L, ADGRE2, CUL7, COG2, DAP, ACTR8, ZNF10, DFFA, TOX4, POLM, ZNF746, ZNF189, HIRA, ZNF618, NECTIN2,
MAPRE3, S1PR2, SLC35D1, AGPAT1, SMIM29, ZNF764, NENF, PFDN1, H6PD, HSD11B2, SPEG, VSIR, SLAIN2, BABAM1, EVI5L, SGPL1, FNBP1L, MED14, RAB1B, HECTD3, MOGS, STXBP5, FKBP8, FRS2, GNA11,
WDR27, ARC, AKNA, SIN3B, TMEM181, MAPRE2, TFG, CASP9, HOXA13, CSTB, BICRA, BICDL1, LAD1, SAFB2, CPEB4, TBC1D17, TSPAN4, SCYL3, WIPF3, ETNK1, DLD, NHERF2, PIP5K1A, NRSN2, CDCA8,
CRTAP, USP2, EPB41L1, SLC44A1, ETV6, VAV2, VAT1, RAB40C, SIX5, SGTA, GOLGA7, MED22, RAB22A, KLHL7, NME4, TRAPPC14, GTF2E2, CYB5R3, TSGA10, PRSS3, STAG1, ATRIP, RUBCN, SFMBT2, TIRAP,
ARID4A, MMAB, PITPNM2, ASTN2, NUDT3, TSR2, CD320, TAGLN2, CISD3, RC3H2, LGALS3, NIPSNAP3A, SOX5, GOT2, MTMR9, GPS2, BID, AFG3L2, HOXB13, NUDT22, RANBP9, GGCX, ACOT8, SOCS2, TSPAN18,
SLC25A39, GABRG3, ZNF623, EXOSC10, SLC1A1, AGPAT2, C1orf159, NLGN3, SCNN1A, CDAN1, M6PR, MGAT5B, RPUSD1, RHBDF1, QSER1, TRIM32, HECTD2, SPSB3, SNTB2, PTPN4, G6PD, RNASEH2B, SYNGR1, RAD17, TOB1
